PMC9099323-44229 2022 5 MOESM1 ESM.xlsx-GSE8835 Down-regulated DEGs-Table S4 List Of Identified DEGs By The GEO2R Analysis Of GSE8835 GEO Datasets P-value 0 05 logFC -2
Homo sapiens, Enrichr library Rummagene signatures

Study: PMC9099323, GSE8835
Set type: gene sets mined from supplementary tables of open-access papers
Resource: https://rummagene.com/

Labelled down (98):
AHCY AP3D1 APOM ARF6 ARPC1B ATP5IF1 ATP5MC2 AUP1 BCL2 BCL2L13 BST2 CCNB1IP1 CDC42 CDC42SE1 CDK14 CELSR1 CKLF CLASRP CLIC1 CLPTM1 COPS6 DBI DFFB DVL2 ECHS1
ECI1 EDF1 EIF3I EPS8L2 ERP29 FLAD1 FLNA FMOD FUS FXR2 GANAB HADHA HIVEP2 HNRNPC HNRNPCL1 HNRNPCL2 HNRNPCL4 HNRNPF HSD17B10 IL24 INTS15 ITPA KCNN4 KIAA0040 KRT10
LAMTOR2 LMAN2 LRRC14 LYRM1 MCM5 MEA1 MPI MRPL40 MYDGF NDRG3 NDUFA10 NDUFB8 NENF NFATC1 NME1 PARP1 PEBP1 PFKP PHB2 PRKCB PRMT1 PRPS2 PSMB6 PSMC5 PSMD4
PSMD8 RANGRF RETREG3 RFXANK RPS9 SH3BP5 SHMT2 SIVA1 SMARCE1 STOML2 TAGLN2 TBC1D22A TCF3 TCF4 TOR3A TRAPPC2L TWF2 UBE2D2 UROD USP1 VOPP1 ZBP1 ZC4H2
